Organism: Rattus norvegicus
Source: miEAA, miRBase Seed family mature

microRNAs (1):
rno-miR-135b-3p

microRNA set: UGUAGGG
